Organism: Homo sapiens
Source: Rat Genome Database disease ontology annotations
Evidence codes: EXP inferred from experiment; IAGP association of genotype and phenotype

Genes annotated directly (1):
- MBL2 (mannose binding lectin 2): EXP from CTD; IAGP from ClinVar; IAGP from OMIM; 2 more

Disease: Mannose-Binding Protein Deficiency
Identifier: DOID:9000431
Synonyms: LCAPD1; LECTIN COMPLEMENT ACTIVATION PATHWAY, DEFECT IN, 1; Mannose-Binding Lectin Deficiency; Mannose-Binding Lectin Protein Deficiency; MBL2 Deficiency; MBL2-RELATED CONDITION
Parent terms: is a inherited metabolic disorder; is a Lectin Complement Activation Pathway Defects
